Gene group: Pseudoautosomal region 2 (PAR2)
Species: Homo sapiens
Database: HGNC gene groups
Identifier: HGNC group 716
Parent terms: subgroup of Pseudoautosomal regions

Members (10):
- DDX11L16 (DEAD/H-box helicase 11 like 16 (pseudogene))
- TRPC6P1 (TRPC6 pseudogene 1)
- AMD1P2 (adenosylmethionine decarboxylase 1 pseudogene 2)
- WASH6P (WASP family homolog 6, pseudogene)
- VAMP7 (vesicle associated membrane protein 7)
- IL9R (interleukin 9 receptor)
- DPH3P2 (diphthamide biosynthesis 3 pseudogene 2)
- WASIR1 (WASH and IL9R antisense RNA 1)
- ELOCP24 (elongin C pseudogene 24)
- SPRY3 (sprouty RTK signaling antagonist 3)
